bitter taste receptor activity (GO:0033038)
Homo sapiens, miEAA, GO Annotations indirect mature

microRNAs (74):
- hsa-miR-122-3p
- hsa-miR-122-5p
- hsa-miR-1238-3p
- hsa-miR-1247-3p
- hsa-miR-1267
- hsa-miR-1292-3p
- hsa-miR-1307-3p
- hsa-miR-138-1-3p
- hsa-miR-142-3p
- hsa-miR-143-5p
- hsa-miR-190a-3p
- hsa-miR-1976
- hsa-miR-2116-5p
- hsa-miR-22-5p
- hsa-miR-2276-3p
- hsa-miR-26b-5p
- hsa-miR-3124-3p
- hsa-miR-3135b
- hsa-miR-329-3p
- hsa-miR-335-3p
- hsa-miR-34b-3p
- hsa-miR-362-3p
- hsa-miR-3622b-5p
- hsa-miR-3652
- hsa-miR-367-5p
- hsa-miR-3941
- hsa-miR-4279
- hsa-miR-4305
- hsa-miR-4328
- hsa-miR-4423-5p
- hsa-miR-4430
- hsa-miR-4438
- hsa-miR-4637
- hsa-miR-4638-5p
- hsa-miR-4677-5p
- hsa-miR-4722-3p
- hsa-miR-4777-5p
- hsa-miR-485-3p
- hsa-miR-5003-3p
- hsa-miR-5011-5p
- hsa-miR-504-3p
- hsa-miR-518d-5p
- hsa-miR-518e-5p
- hsa-miR-518f-5p
- hsa-miR-519a-5p
- hsa-miR-519b-5p
- hsa-miR-519c-5p
- hsa-miR-520c-5p
- hsa-miR-522-5p
- hsa-miR-523-5p
- hsa-miR-526a-5p
- hsa-miR-539-3p
- hsa-miR-5693
- hsa-miR-5698
- hsa-miR-603
- hsa-miR-627-3p
- hsa-miR-6499-3p
- hsa-miR-6501-5p
- hsa-miR-670-3p
- hsa-miR-6727-3p
- hsa-miR-6741-3p
- hsa-miR-6747-3p
- hsa-miR-6780a-3p
- hsa-miR-6789-3p
- hsa-miR-6812-3p
- hsa-miR-6831-3p
- hsa-miR-6843-3p
- hsa-miR-6848-3p
- hsa-miR-6881-3p
- hsa-miR-7111-3p
- hsa-miR-7151-3p
- hsa-miR-744-3p
- hsa-miR-8084
- hsa-miR-8485
